Organism: Gallus gallus
Source: Gene Ontology annotations
Aspect: molecular function
Evidence codes: IBA biological aspect of ancestor; IEA electronic annotation

Genes annotated directly (1):
- PIPOX: enables, IEA; IBA

GO term: sarcosine oxidase activity
Catalysis of the reaction: H2O + O2 + sarcosine = formaldehyde + glycine + H2O2.
Identifier: GO:0008115
Parent terms: is a oxidoreductase activity, acting on the CH-NH group of donors, oxygen as acceptor
